VEZF1 (vascular endothelial zinc finger 1)
Homo sapiens, TransmiR v3, ChIP-seq

Level 1: binding at a predicted promoter (252):
hsa-mir-1273h, hsa-mir-1205, hsa-mir-9898, hsa-mir-5002, hsa-mir-4802, hsa-mir-10400, hsa-mir-6833, hsa-mir-5703, hsa-mir-7850, hsa-mir-11400, hsa-mir-5571, hsa-mir-10525, hsa-mir-4466, hsa-mir-6754, hsa-mir-4732, hsa-mir-10399, hsa-mir-4690, hsa-mir-3202-1, hsa-mir-3195, hsa-mir-4489, hsa-mir-1470, hsa-mir-186, hsa-mir-548o, hsa-mir-208b, hsa-mir-5693,
hsa-mir-4645, hsa-mir-4767, hsa-mir-6716, hsa-mir-219a-1, hsa-mir-561, hsa-mir-5692c-2, hsa-mir-6752, hsa-mir-3124, hsa-mir-92b, hsa-mir-3908, hsa-mir-4737, hsa-mir-190a, hsa-mir-671, hsa-mir-1285-2, hsa-mir-551a, hsa-mir-4773-2, hsa-mir-1184-1, hsa-mir-4442, hsa-mir-342, hsa-mir-10394, hsa-mir-4464, hsa-mir-11401, hsa-mir-12126, hsa-mir-181a-2, hsa-mir-7846,
hsa-mir-3928, hsa-mir-5004, hsa-mir-4703, hsa-mir-4530, hsa-mir-6073, hsa-mir-181b-2, hsa-mir-1302-10, hsa-mir-6859-2, hsa-mir-3197, hsa-mir-3180-3, hsa-mir-12122, hsa-mir-3529, hsa-mir-10398, hsa-mir-592, hsa-mir-212, hsa-mir-9-1, hsa-mir-1181, hsa-mir-4322, hsa-mir-6131, hsa-mir-7978, hsa-mir-4252, hsa-mir-1538, hsa-mir-3190, hsa-mir-4420, hsa-mir-7844,
hsa-mir-5684, hsa-mir-3714, hsa-mir-4710, hsa-mir-3913-1, hsa-mir-3679, hsa-mir-9903, hsa-mir-554, hsa-mir-548f-5, hsa-mir-606, hsa-mir-1237, hsa-mir-6077, hsa-mir-10523, hsa-mir-3678, hsa-mir-4757, hsa-mir-4754, hsa-mir-550a-3, hsa-mir-4692, hsa-mir-6880, hsa-mir-3913-2, hsa-mir-6871, hsa-mir-665, hsa-mir-4674, hsa-mir-4734, hsa-mir-378i, hsa-mir-4520-2,
hsa-mir-6777, hsa-mir-4256, hsa-mir-3692, hsa-mir-1302-3, hsa-mir-563, hsa-mir-3200, hsa-mir-7112, hsa-mir-548o-2, hsa-mir-4522, hsa-mir-497, hsa-mir-12136, hsa-mir-1301, hsa-mir-5704, hsa-mir-3180-5, hsa-mir-3661, hsa-mir-6818, hsa-mir-615, hsa-mir-4804, hsa-mir-6129, hsa-mir-3188, hsa-mir-604, hsa-mir-1843, hsa-mir-4508, hsa-mir-3180-2, hsa-mir-1234,
hsa-mir-192, hsa-mir-12128, hsa-mir-6083, hsa-mir-564, hsa-mir-4687, hsa-mir-4298, hsa-mir-4736, hsa-mir-718, hsa-mir-4638, hsa-mir-6883, hsa-mir-320b-1, hsa-mir-144, hsa-mir-124-3, hsa-mir-375, hsa-mir-10395, hsa-mir-132, hsa-mir-6842, hsa-mir-4740, hsa-mir-6784, hsa-mir-6080, hsa-mir-6090, hsa-mir-4655, hsa-mir-5188, hsa-mir-759, hsa-mir-651,
hsa-mir-7845, hsa-mir-195, hsa-mir-7155, hsa-mir-6823, hsa-mir-3139, hsa-mir-661, hsa-mir-196a-2, hsa-mir-4772, hsa-mir-1207, hsa-mir-4304, hsa-mir-6887, hsa-mir-6730, hsa-mir-3178, hsa-mir-4329, hsa-mir-3649, hsa-mir-7-3, hsa-mir-7847, hsa-mir-4323, hsa-mir-4793, hsa-mir-181c, hsa-mir-4487, hsa-mir-1271, hsa-mir-4296, hsa-mir-6770-2, hsa-mir-337,
hsa-mir-6511a-2, hsa-mir-5087, hsa-mir-3132, hsa-mir-938, hsa-mir-3134, hsa-mir-6782, hsa-mir-3180-1, hsa-mir-568, hsa-mir-3915, hsa-mir-330, hsa-mir-3155b, hsa-mir-4486, hsa-mir-629, hsa-mir-1288, hsa-mir-181d, hsa-mir-1199, hsa-mir-1225, hsa-mir-12129, hsa-mir-6796, hsa-mir-12127, hsa-mir-6757, hsa-mir-4452, hsa-mir-5787, hsa-mir-4797, hsa-mir-4492,
hsa-mir-1206, hsa-mir-6089-1, hsa-mir-4516, hsa-mir-451a, hsa-mir-3650, hsa-mir-12119, hsa-mir-6863, hsa-mir-10392, hsa-mir-4496, hsa-mir-6529, hsa-mir-1915, hsa-mir-1302-2, hsa-mir-3193, hsa-mir-4258, hsa-mir-8069-1, hsa-mir-4514, hsa-mir-5707, hsa-mir-3925, hsa-mir-4665, hsa-mir-1265, hsa-mir-4505, hsa-mir-12124, hsa-mir-4800, hsa-mir-12135, hsa-mir-4746,
hsa-mir-6753, hsa-mir-12114, hsa-mir-1233-1, hsa-mir-10a, hsa-mir-6791, hsa-mir-1976, hsa-mir-4716, hsa-mir-1231, hsa-mir-7152, hsa-mir-5698, hsa-mir-4779, hsa-mir-5584, hsa-mir-548z, hsa-mir-1260b, hsa-mir-4477a, hsa-mir-194-2, hsa-mir-1208, hsa-mir-4660, hsa-mir-548aa-2, hsa-mir-3153, hsa-mir-4515, hsa-mir-4728, hsa-mir-639, hsa-mir-10397, hsa-mir-6787,
hsa-mir-33b, hsa-mir-197

Level 2: binding at a promoter supported by high-throughput data (645):
hsa-mir-1183, hsa-mir-6854, hsa-mir-7855, hsa-mir-4440, hsa-mir-6794, hsa-mir-555, hsa-mir-941-1, hsa-mir-1304, hsa-mir-182, hsa-mir-6819, hsa-mir-6721, hsa-mir-6831, hsa-mir-632, hsa-mir-5192, hsa-mir-4685, hsa-mir-6837, hsa-mir-7856, hsa-mir-4469, hsa-mir-6878, hsa-mir-1296, hsa-mir-4709, hsa-mir-101-1, hsa-mir-1276, hsa-mir-3198-1, hsa-mir-640,
hsa-mir-6793, hsa-mir-4523, hsa-mir-3912, hsa-mir-6783, hsa-mir-95, hsa-mir-126, hsa-mir-505, hsa-mir-1229, hsa-mir-6779, hsa-mir-7107, hsa-mir-128-1, hsa-mir-548a-3, hsa-mir-15b, hsa-mir-6728, hsa-mir-6513, hsa-mir-3161, hsa-mir-3127, hsa-mir-4751, hsa-mir-5588, hsa-mir-4470, hsa-mir-20a, hsa-mir-185, hsa-mir-93, hsa-mir-1182, hsa-mir-374b,
hsa-mir-3688-2, hsa-mir-939, hsa-mir-3177, hsa-mir-569, hsa-mir-6758, hsa-mir-92a-1, hsa-mir-1292, hsa-mir-4259, hsa-mir-454, hsa-mir-624, hsa-mir-1322, hsa-mir-6737, hsa-mir-5008, hsa-mir-3680-2, hsa-mir-922, hsa-mir-4758, hsa-mir-1244-1, hsa-mir-135b, hsa-mir-6816, hsa-mir-4738, hsa-mir-1825, hsa-mir-877, hsa-mir-548j, hsa-mir-6895, hsa-mir-6719,
hsa-mir-6857, hsa-mir-4479, hsa-mir-4453, hsa-mir-4459, hsa-mir-320b-2, hsa-mir-4664, hsa-mir-4263, hsa-mir-4762, hsa-mir-8063, hsa-mir-130b, hsa-mir-548n, hsa-mir-636, hsa-mir-941-5, hsa-mir-576, hsa-mir-548au, hsa-mir-6875, hsa-mir-601, hsa-mir-1302-5, hsa-mir-6840, hsa-mir-4774, hsa-mir-30e, hsa-mir-6766, hsa-mir-374a, hsa-mir-542, hsa-mir-4326,
hsa-mir-3198-2, hsa-mir-6847, hsa-mir-6824, hsa-mir-652, hsa-mir-6755, hsa-mir-6765, hsa-mir-6865, hsa-mir-548s, hsa-mir-148a, hsa-mir-5687, hsa-mir-4731, hsa-mir-4640, hsa-mir-1273c, hsa-mir-4641, hsa-mir-3154, hsa-mir-4786, hsa-mir-4781, hsa-mir-339, hsa-mir-3662, hsa-mir-6849, hsa-mir-6862-2, hsa-mir-196a-1, hsa-mir-140, hsa-mir-5088, hsa-mir-6834,
hsa-mir-125a, hsa-mir-3615, hsa-mir-191, hsa-mir-361, hsa-mir-450a-2, hsa-mir-450a-1, hsa-mir-4653, hsa-mir-4784, hsa-mir-6124, hsa-mir-301b, hsa-mir-647, hsa-mir-4312, hsa-mir-6799, hsa-mir-4438, hsa-mir-6886, hsa-mir-25, hsa-mir-4658, hsa-mir-4498, hsa-mir-591, hsa-mir-301a, hsa-mir-3653, hsa-mir-146b, hsa-mir-574, hsa-mir-1255a, hsa-mir-4764,
hsa-mir-6749, hsa-mir-4667, hsa-mir-4444-1, hsa-mir-4659a, hsa-mir-608, hsa-mir-4669, hsa-mir-5000, hsa-mir-500b, hsa-mir-623, hsa-mir-612, hsa-mir-6813, hsa-mir-4422, hsa-mir-6846, hsa-mir-345, hsa-mir-1913, hsa-mir-548d-1, hsa-mir-378d-2, hsa-mir-320e, hsa-mir-6771, hsa-mir-7113, hsa-mir-548aw, hsa-mir-4461, hsa-mir-7162, hsa-let-7d, hsa-mir-590,
hsa-mir-5690, hsa-mir-7854, hsa-mir-19a, hsa-mir-1539, hsa-mir-634, hsa-mir-943, hsa-mir-6859-3, hsa-mir-7111, hsa-mir-5194, hsa-mir-6501, hsa-mir-8085, hsa-mir-3138, hsa-mir-6879, hsa-mir-545, hsa-mir-4663, hsa-mir-593, hsa-mir-5697, hsa-mir-6877, hsa-mir-6132, hsa-mir-484, hsa-mir-6785, hsa-mir-4449, hsa-mir-4673, hsa-mir-6769a, hsa-mir-1255b-2,
hsa-mir-1273d, hsa-mir-6893, hsa-mir-4680, hsa-mir-1914, hsa-mir-597, hsa-mir-4749, hsa-mir-7705, hsa-mir-4434, hsa-mir-8086, hsa-mir-103a-2, hsa-mir-4701, hsa-mir-24-2, hsa-mir-3973, hsa-mir-501, hsa-mir-3173, hsa-mir-6740, hsa-mir-6776, hsa-mir-365b, hsa-mir-26b, hsa-mir-4467, hsa-mir-6516, hsa-mir-2277, hsa-let-7f-2, hsa-mir-616, hsa-mir-26a-2,
hsa-mir-4676, hsa-mir-4753, hsa-mir-933, hsa-mir-3162, hsa-mir-4525, hsa-mir-15a, hsa-mir-6511b-1, hsa-mir-8072, hsa-mir-1303, hsa-mir-6802, hsa-mir-4769, hsa-mir-183, hsa-mir-3975, hsa-mir-6856, hsa-mir-4741, hsa-mir-3135a, hsa-mir-6133, hsa-mir-6770-1, hsa-mir-5095, hsa-mir-1285-1, hsa-mir-5587, hsa-mir-3125, hsa-mir-6763, hsa-mir-637, hsa-mir-548al,
hsa-mir-4742, hsa-mir-4424, hsa-mir-7150, hsa-mir-4480, hsa-mir-619, hsa-mir-499a, hsa-mir-23a, hsa-mir-2276, hsa-mir-22, hsa-mir-3691, hsa-mir-4725, hsa-mir-4644, hsa-mir-3652, hsa-mir-30b, hsa-mir-635, hsa-mir-4441, hsa-mir-7109, hsa-mir-3194, hsa-mir-765, hsa-mir-5006, hsa-let-7a-1, hsa-mir-8055, hsa-mir-6734, hsa-mir-621, hsa-mir-4257,
hsa-mir-199b, hsa-mir-6835, hsa-mir-626, hsa-mir-24-1, hsa-mir-6810, hsa-mir-4727, hsa-mir-6508, hsa-mir-609, hsa-mir-664b, hsa-mir-6741, hsa-mir-3607, hsa-mir-613, hsa-mir-4747, hsa-mir-6812, hsa-mir-3960, hsa-mir-3164, hsa-mir-921, hsa-mir-1273f, hsa-mir-3657, hsa-mir-4765, hsa-mir-558, hsa-mir-4511, hsa-mir-6850, hsa-mir-1343, hsa-mir-4748,
hsa-mir-1228, hsa-mir-6894, hsa-mir-3614, hsa-mir-98, hsa-mir-941-3, hsa-mir-96, hsa-mir-3684, hsa-mir-1254-1, hsa-mir-3944, hsa-mir-1256, hsa-mir-6866, hsa-mir-580, hsa-mir-1180, hsa-mir-6727, hsa-mir-16-1, hsa-mir-6736, hsa-mir-6873, hsa-mir-600, hsa-mir-4633, hsa-mir-6852, hsa-mir-4766, hsa-mir-641, hsa-mir-6867, hsa-mir-6780b, hsa-mir-4761,
hsa-mir-3611, hsa-mir-7110, hsa-mir-153-2, hsa-mir-6511a-1, hsa-mir-4714, hsa-mir-4691, hsa-mir-3140, hsa-mir-7-1, hsa-mir-452, hsa-mir-4668, hsa-mir-4688, hsa-mir-3171, hsa-mir-4448, hsa-mir-3122, hsa-mir-3917, hsa-mir-3133, hsa-mir-6750, hsa-mir-548t, hsa-mir-3176, hsa-mir-1236, hsa-mir-4512, hsa-mir-193b, hsa-let-7i, hsa-mir-449b, hsa-mir-7974,
hsa-mir-941-4, hsa-mir-142, hsa-mir-3610, hsa-mir-32, hsa-mir-643, hsa-mir-27a, hsa-mir-581, hsa-mir-5582, hsa-mir-548at, hsa-mir-532, hsa-mir-1278, hsa-mir-630, hsa-mir-378a, hsa-mir-21, hsa-mir-6862-1, hsa-mir-4315-2, hsa-mir-548aq, hsa-let-7g, hsa-mir-26a-1, hsa-mir-3064, hsa-mir-503, hsa-mir-326, hsa-mir-4707, hsa-mir-6885, hsa-mir-548c,
hsa-mir-1293, hsa-mir-4724, hsa-mir-5191, hsa-mir-224, hsa-mir-6746, hsa-mir-3609, hsa-mir-378e, hsa-mir-18a, hsa-mir-6735, hsa-mir-3978, hsa-mir-4632, hsa-mir-6772, hsa-mir-550a-1, hsa-mir-6514, hsa-mir-6892, hsa-mir-6739, hsa-mir-4999, hsa-mir-6797, hsa-mir-6509, hsa-mir-3655, hsa-mir-500a, hsa-mir-620, hsa-mir-6864, hsa-mir-3909, hsa-mir-5695,
hsa-mir-6845, hsa-mir-3126, hsa-mir-1281, hsa-mir-4720, hsa-mir-4755, hsa-mir-3191, hsa-mir-548k, hsa-mir-6747, hsa-mir-4427, hsa-mir-340, hsa-mir-3128, hsa-mir-4292, hsa-mir-1204, hsa-mir-6759, hsa-mir-188, hsa-mir-7161, hsa-mir-365a, hsa-mir-941-2, hsa-mir-4504, hsa-mir-6504, hsa-mir-4729, hsa-mir-6832, hsa-mir-595, hsa-mir-362, hsa-mir-7106,
hsa-mir-766, hsa-mir-3179-1, hsa-mir-1273g, hsa-mir-6882, hsa-mir-6764, hsa-mir-1287, hsa-mir-4519, hsa-mir-6807, hsa-mir-6733, hsa-mir-5585, hsa-mir-6726, hsa-mir-19b-1, hsa-mir-4723, hsa-mir-491, hsa-mir-586, hsa-mir-4722, hsa-mir-6738, hsa-mir-424, hsa-mir-4499, hsa-mir-6803, hsa-mir-4646, hsa-mir-769, hsa-mir-4458, hsa-mir-148b, hsa-mir-3656,
hsa-mir-548e, hsa-mir-4657, hsa-mir-6798, hsa-mir-8066, hsa-let-7e, hsa-mir-1286, hsa-mir-577, hsa-mir-6874, hsa-mir-4285, hsa-mir-4782, hsa-mir-3935, hsa-mir-3922, hsa-mir-6859-1, hsa-mir-3658, hsa-mir-4698, hsa-mir-6800, hsa-mir-648, hsa-mir-3174, hsa-mir-6853, hsa-mir-1306, hsa-mir-6084, hsa-mir-502, hsa-mir-3189, hsa-mir-4771-2, hsa-mir-5047,
hsa-mir-6756, hsa-mir-6869, hsa-mir-4651, hsa-mir-3618, hsa-mir-6829, hsa-mir-6789, hsa-mir-1277, hsa-mir-5581, hsa-mir-5091, hsa-mir-1267, hsa-mir-607, hsa-mir-3137, hsa-mir-101-2, hsa-mir-6851, hsa-mir-4642, hsa-mir-4306, hsa-mir-3659, hsa-mir-6790, hsa-mir-425, hsa-mir-7851, hsa-mir-660, hsa-mir-5001, hsa-mir-6751, hsa-mir-583, hsa-mir-548ac,
hsa-mir-5089, hsa-mir-6848, hsa-mir-4803, hsa-mir-6836, hsa-mir-3158-1, hsa-mir-6775, hsa-mir-7641-2, hsa-mir-4647, hsa-mir-17, hsa-mir-3671, hsa-mir-3179-4, hsa-mir-450b, hsa-mir-5706, hsa-mir-6838, hsa-mir-6890, hsa-mir-2909, hsa-mir-6743, hsa-let-7f-1, hsa-mir-3926-1, hsa-mir-4726, hsa-mir-4451, hsa-mir-6515, hsa-mir-3199-2, hsa-mir-449a, hsa-mir-7114,
hsa-mir-3940, hsa-mir-1307, hsa-mir-4639, hsa-mir-548h-3, hsa-mir-486-1, hsa-mir-6762, hsa-mir-8077, hsa-mir-1908, hsa-mir-638, hsa-mir-1253, hsa-mir-6889, hsa-mir-3680-1, hsa-mir-5096, hsa-mir-6808, hsa-mir-548u, hsa-mir-449c, hsa-mir-550a-2, hsa-mir-33a, hsa-mir-1289-1, hsa-mir-6780a, hsa-mir-4517, hsa-mir-193a, hsa-mir-4745, hsa-mir-4677, hsa-mir-940,
hsa-mir-6075, hsa-mir-644a, hsa-mir-4796, hsa-mir-6870, hsa-mir-4672, hsa-mir-4730, hsa-mir-6858, hsa-mir-3605, hsa-mir-1294, hsa-mir-103a-1, hsa-mir-6806, hsa-mir-6881, hsa-mir-4485, hsa-mir-8075, hsa-mir-30d, hsa-mir-6815, hsa-mir-6767, hsa-mir-5187, hsa-mir-642a, hsa-mir-3165, hsa-mir-3150a, hsa-mir-6506, hsa-mir-1284, hsa-mir-421, hsa-mir-1268b,
hsa-mir-135a-1, hsa-mir-548ar, hsa-mir-7703, hsa-mir-6079, hsa-mir-6804, hsa-mir-4733, hsa-mir-6786, hsa-mir-6745, hsa-mir-5010, hsa-mir-27b, hsa-mir-1226, hsa-mir-6081, hsa-mir-5090, hsa-mir-1302-4, hsa-mir-1469, hsa-mir-4637, hsa-mir-3121, hsa-mir-16-2, hsa-mir-3155a, hsa-mir-4775, hsa-mir-320a, hsa-mir-761, hsa-mir-2467, hsa-mir-3613, hsa-mir-23b,
hsa-mir-1537, hsa-mir-4721, hsa-mir-6505, hsa-mir-6770-3, hsa-mir-3163, hsa-mir-455, hsa-mir-504, hsa-mir-6125, hsa-mir-579, hsa-mir-99b, hsa-mir-1248, hsa-mir-2355, hsa-mir-4308, hsa-mir-6768, hsa-mir-6732, hsa-mir-149, hsa-mir-1302-11, hsa-mir-4700, hsa-mir-2278, hsa-mir-6729, hsa-mir-6717, hsa-mir-8064, hsa-mir-3115, hsa-mir-3181, hsa-mir-2861,
hsa-mir-3620, hsa-mir-6742, hsa-mir-30c-1, hsa-mir-3157, hsa-mir-1227, hsa-mir-4750, hsa-mir-6748, hsa-mir-6868, hsa-mir-6801, hsa-mir-4315-1, hsa-mir-548as, hsa-mir-3677, hsa-mir-106b, hsa-mir-210, hsa-mir-3654, hsa-mir-6855, hsa-mir-3939, hsa-mir-937, hsa-mir-1238, hsa-mir-664a
